# ZNF569 (zinc finger protein 569)

Organism: Homo sapiens
Source: ChEA3 tissue library, skin
Content: genes co-expressed with the factor in samples of this tissue

Co-expressed genes (300):
CASP9, TTK, HMGN2P34, RP3-481F12.1, RP11-587P21.1, RP11-221H10.1, RP11-384B12.2, RP11-526K21.2, RP11-686D22.7, POMGNT2, CTD-2033A16.2, WNK4, CSTF1, RP13-685P2.8, NDUFB4P1, MRPL47, MRPS9, RP11-752P2.1, CTC-260E6.12, RPL39P40, GTPBP4, C18orf54, RP11-395L14.17, TXNDC8, RP11-123K3.4,
RP11-74D7.1, COX11P1, AC007040.11, NIP7, XRRA1, POLE3, MPHOSPH10, SMIM10L1, DNAJC19P7, TMCO4, RPL5P2, CYB5R5, AC004870.5, RP11-162O12.1, PELO, CNN3P1, MSANTD3-TMEFF1, UBE2W, RP11-315D13.1, RINT1, MAP6D1, RP11-58A11.2, CCDC77, NUP58, PIGC,
FANCF, RP13-672B3.2, ZNF7, C17orf107, C1QTNF2, PTTG1, SH3GL3, FYTTD1, SLC35B1, FAM76A, ZNF433, ZNF559-ZNF177, LARS1, RP11-291O7.1, ZNF189, KCNJ14, C3orf38, NANP, ECT2, CPT1C, CH507-236L23.2, CH507-338C24.2, LRP5L, LARP4B, PAFAH1B3,
THAP9, MSH6, TRIM32, CENPN, PNRC2P1, PSMC6, CACYBPP1, ZFR, DSTNP2, SSX3, RP11-91P24.1, NDC1, ZNF613, SGO2, NPM1, BUB1B, CYB5AP4, HAUS1, PGM3, RBBP7, EIF3E, ZNF211, CKS2, RP13-93L13.2, TMEM167A,
SMC2, NUP155, RP11-101E3.5, SRSF7, CTD-2583A14.11, LDHB, SRIP2, WI2-89927D4.1, TBK1, NUP160, RPL12P39, ANKMY2, ADH5P3, DLGAP5, PARPBP, AC016894.1, CCT4, SNRNP40, TYW1, TGS1, EIF2S1, ZNF684, CCDC200, XRCC5, ARGFXP2,
GTF2A2, ZNF724, RP11-956A19.1, BUB1, HSPD1, BOD1, STK3, VEGFC, ACTG1P19, YY2, RP11-432M8.19, HSPE1, TMEM26, RP11-449H3.3, NR2F2, RP11-230C9.1, HMGB1P3, NRBF2P3, PTGES3P1, MRPS35, SYT1, PABPC1L2A, SET, RPL12P36, MDH1,
TRPC5OS, RP5-1120P11.4, RP11-5N19.3, RIMKLA, PSMD12, YWHAZP5, TIGD7, ANAPC10P1, RP4-756H11.5, CALML6, PRDX3, CTD-2108O9.4, HSP90AB1, BCCIP, ZNF718, MSH2, RP11-514O12.4, CCNB1, EDRF1, SUPT16H, MRPL36, FAM216A, PRPF40A, CRBN, ZNF625,
ZNF567, HLTF, ARL6IP1P3, BCAT1, CCDC18, AURKA, LARP7, FTLP19, RAB39A, WDR75, TOP2A, SERP2, MTREX, RP11-644F5.17, GTF2IP11, CENPI, DBF4, KIF15, HAUS6, MAD2L1, IGF2BP3, WDR43, NSL1, CYCSP30, SKP2,
HPS3, BORA, ATRIP, ARL2BPP1, HMMR, ORC5, SMN2, ZKSCAN7, RP11-3K24.3, CDC27, CEBPZ, RP11-804M7.2, CLCN3P1, FOXF1, KIF18A, HDDC2, B3GALT1, LRRC40, IPO5, NEK1, DDX56, ZNF486, MORC2, ARRDC5, PPAT,
SMARCAL1, NMNAT1P2, ILF2, RRP12, RFXAP, CYRIB, WNK3, GNPNAT1, CCDC138, ABCE1, LDAH, KIF14, AC008264.4, ARMC1, CMBL, RPL35AP33, SH2B3, RAN, MRPL19, ERCC6L, SNRPB2, AC009274.6, TUNAR, G2E3, KBTBD3,
NDUFS3, CACYBP, WWC2, DEPDC4, TRIM64, RRM2B, MND1, TRAPPC13, JAZF1, RPS27AP1, ENPP5, CCNG1, VASH2, AC013461.1, AK6, ZNF738, USP28, NAP1L1P3, TRMT11, PLEKHB2, ZNF714, CCT8, FBXO43, VTA1, TDG,
NLN, SRFBP1, PNPT1, RP11-445P17.5, ZWILCH, CTC-281F24.2, EIF2B3, TATDN2P1, LYAR, GPR63, OR2F2, TDP1, MRPL3, SNRPE, CENPV, CTD-2561J22.2, LIN28B, PAICS, XPO1, RP11-552E4.5, BRD8, ZNF682, KLHL23, PSIP1, KPNA3
